CAL-54
Homo sapiens, Harmonizome dataset Sanger Dependency Map Cancer Cell Line Proteomics

cell line derived from Kidney Carcinoma Metastasis (Cell Model Passports, SIDM00932)

Link: https://cellmodelpassports.sanger.ac.uk/passports/SIDM00932
Set type: cell line
Association: gene-cell line associations by differential expression of genes across cell lines
Measurement: protein expression by mass spectrometry

Higher abundance (99):
- ACAD10 (acyl-CoA dehydrogenase family member 10)
- ACSS3 (acyl-CoA synthetase short chain family member 3)
- AGK (acylglycerol kinase)
- AKR1B1 (aldo-keto reductase family 1 member B)
- ANKH (ANKH inorganic pyrophosphate transport regulator)
- ANXA4 (annexin A4)
- ARFGAP1 (ARF GTPase activating protein 1)
- ARMC10 (armadillo repeat containing 10)
- ATF3 (activating transcription factor 3)
- BAZ2A (bromodomain adjacent to zinc finger domain 2A)
- BDH2 (3-hydroxybutyrate dehydrogenase 2)
- BRINP2 (BMP/retinoic acid inducible neural specific 2)
- CAMSAP2 (calmodulin regulated spectrin associated protein family member 2)
- CAPS (calcyphosine)
- CASK (calcium/calmodulin dependent serine protein kinase)
- CCNB1 (cyclin B1)
- CDC26 (cell division cycle 26)
- CHAF1B (chromatin assembly factor 1 subunit B)
- COQ8B (coenzyme Q8B)
- CORO1C (coronin 1C)
- CRYAB (crystallin alpha B)
- CRYBG1 (crystallin beta-gamma domain containing 1)
- CRYZ (crystallin zeta)
- DLG1 (discs large MAGUK scaffold protein 1)
- DLGAP5 (DLG associated protein 5)
- DNAJB2 (DnaJ heat shock protein family (Hsp40) member B2)
- DUSP3 (dual specificity phosphatase 3)
- EEA1 (early endosome antigen 1)
- EIF6 (eukaryotic translation initiation factor 6)
- ELOA (elongin A)
- EPDR1 (ependymin related 1)
- ERCC4 (ERCC excision repair 4, endonuclease catalytic subunit)
- EREG (epiregulin)
- FDXR (ferredoxin reductase)
- FHL2 (four and a half LIM domains 2)
- FLNC (filamin C)
- GLS (glutaminase)
- GNB1L (G protein subunit beta 1 like)
- HELLS (helicase, lymphoid specific)
- HMGA2 (high mobility group AT-hook 2)
- HMGCL (3-hydroxy-3-methylglutaryl-CoA lyase)
- IAH1 (isoamyl acetate hydrolyzing esterase 1 (putative))
- IGF2BP3 (insulin like growth factor 2 mRNA binding protein 3)
- IL18R1 (interleukin 18 receptor 1)
- ITGAV (integrin subunit alpha V)
- ITGB3 (integrin subunit beta 3)
- LACTB2 (lactamase beta 2)
- LLGL2 (LLGL scribble cell polarity complex component 2)
- LMCD1 (LIM and cysteine rich domains 1)
- MACF1 (microtubule actin crosslinking factor 1)
- MAP4 (microtubule associated protein 4)
- MCAM (melanoma cell adhesion molecule)
- MTFMT (mitochondrial methionyl-tRNA formyltransferase)
- MVP (major vault protein)
- MYH11 (myosin heavy chain 11)
- MYH14 (myosin heavy chain 14)
- MYH9 (myosin heavy chain 9)
- MYL6 (myosin light chain 6)
- MYLK (myosin light chain kinase)
- NDFIP1 (Nedd4 family interacting protein 1)
- NNMT (nicotinamide N-methyltransferase)
- NT5DC2 (5'-nucleotidase domain containing 2)
- NUDCD3 (NudC domain containing 3)
- PAWR (pro-apoptotic WT1 regulator)
- PFKP (phosphofructokinase, platelet)
- PHLDB1 (pleckstrin homology like domain family B member 1)
- PLCB4 (phospholipase C beta 4)
- PML (PML nuclear body scaffold)
- PPP1CB (protein phosphatase 1 catalytic subunit beta)
- PRKAR2B (protein kinase cAMP-dependent type II regulatory subunit beta)
- PTBP3 (polypyrimidine tract binding protein 3)
- RAB11FIP1 (RAB11 family interacting protein 1)
- RBSN (rabenosyn, RAB effector)
- SDHAF3 (succinate dehydrogenase complex assembly factor 3)
- SHROOM3 (shroom family member 3)
- SNRNP27 (small nuclear ribonucleoprotein U4/U6.U5 subunit 27)
- SOD2 (superoxide dismutase 2)
- SPAG9 (sperm associated antigen 9)
- STAT1 (signal transducer and activator of transcription 1)
- TACC3 (transforming acidic coiled-coil containing protein 3)
- TAX1BP3 (Tax1 binding protein 3)
- TCF12 (transcription factor 12)
- TES (testin LIM domain protein)
- TFPI (tissue factor pathway inhibitor)
- TGFB1I1 (transforming growth factor beta 1 induced transcript 1)
- THSD7A (thrombospondin type 1 domain containing 7A)
- TIGAR (TP53 induced glycolysis regulatory phosphatase)
- TMEM209 (transmembrane protein 209)
- TP53BP1 (tumor protein p53 binding protein 1)
- TPM1 (tropomyosin 1)
- TRADD (TNFRSF1A associated via death domain)
- TRIP6 (thyroid hormone receptor interactor 6)
- TRUB1 (TruB pseudouridine synthase family member 1)
- TUBB3 (tubulin beta 3 class III)
- TXNRD1 (thioredoxin reductase 1)
- VPS37C (VPS37C subunit of ESCRT-I)
- YKT6 (YKT6 vesicular SNARE protein)
- YTHDC2 (YTH N6-methyladenosine RNA binding protein C2)
- ZNF316 (zinc finger protein 316)

Lower abundance (98):
PDXP ESAM DLG3 MED12 PWWP2A ASPA PSMG4 DPAGT1 TOE1 COBL HDAC4 NEFM SDC2 ARHGEF16 SERINC1 DNAJC1 ABI3BP HPGD YTHDC1 SOCS2 HNRNPM USP9X DHX8 ZNF292 ASCL4
SAP18 METTL9 EHBP1L1 ACOT1 KRAS NAV1 POLR3C SLFN11 BLTP3A GID8 PLRG1 MGST1 DDX55 BCL9L JAGN1 SIRT1 GGT1 SIRT2 COA7 DOCK6 POLA2 MTMR12 PDCD2L LYRM7 TADA3
GPATCH8 ATRN ERGIC2 SOX21 DCPH1 OS9 SIDT1 LOC105376797 RPAIN RPTOR MKI67 APIP CHST14 TPX2 IVNS1ABP ZMAT2 COG3 SRSF7 MED10 TOP2A ZNF148 ARL6IP1 STAG2 PHF23 UHRF1
BNIP1 DHRS11 TTC38 CCSER2 STK38 PMF1 VPS37A ACBD6 RNPS1 FOSL1 BRD2 SORL1 HNF1A KDM4A CBLB HIRIP3 NCDN ZBTB33 CDCA3 HTT HIGD2A TADA2B DYNLL2
